Compound: AC1NR2UR
Species: Homo sapiens
Database: DSigDB
Evidence: approved drug, PubChem bioassay activity

Targets (1):
- VDR (vitamin D receptor)
